Organism: Schizosaccharomyces pombe
Source: PomBase single-locus phenotype annotations

Genes whose perturbation gives this phenotype (3):
- bub1 (protein kinase Bub1): bub1delta (deletion, cell growth assay) PMID:40193710
- bir1 (survivin Bir1): cut17-275 (amino_acid_mutation, Not assayed or wild type, microscopy) PMID:11554922
- SPOM_SPAC9G1.08C (phospholipase): phi1delta (deletion, cell growth assay) PMID:40193710

Phenotype: inviable vegetative cell with cell death during mitosis
A cell morphology phenotype observed in the vegetative growth phase of the life cycle in which a cell dies as it goes through mitosis, usually as a result of abnormal chromosome and spindle dynamics.
Identifier: FYPO:0004827
Synonyms: inviable cell with cell death during mitosis during vegetative growth; lethal; vegetative cell with cell death during mitosis
Parent terms: is a inviable vegetative cell
